# BHY

Organism: Homo sapiens
Source: Enrichr library DepMap WG CRISPR Screens Sanger CellLines 2019
Set type: genes whose CRISPR knockout reduces the fitness of a cancer cell line
Resource: https://depmap.org/

Genes (349):
ARL1, C19orf25, MBTPS1, KISS1, CDCA5, ACO2, MYH9, GTSE1, GOT2, KRTAP19-6, XAGE3, EBPL, UROD, WNK1, RALBP1, ASCC3, ATP5PB, MCTS1, GOLT1B, UFC1, TBL1XR1, PTP4A1, GFPT1, CD8B, VPS4A,
MTRF1L, IQCB1, VCL, CAB39, APOOL, CNOT9, EMC7, OXA1L, ZNF85, SUCLA2, PELO, HSCB, SCG5, NAE1, FAM91A1, KCTD10, NSMCE3, CHMP5, SLC4A7, EMC3, NACA, MRPS5, VPS53, CD3D, AKTIP,
ZC3H18, KIF14, VHL, ALG5, METTL15, EXOC1, CNOT2, CDK6, PARL, DEFB129, RBSN, SRP72, UQCR11, VBP1, RAB6A, NDUFAF2, TMEM258, PFDN1, ZNF705G, RNF103-CHMP3, CEP55, TTC19, EMC4, IER3IP1, SLC25A38,
IDI1, NIT2, RCOR1, VPS50, MT1B, KIF20A, MAD2L1BP, HORMAD2, ZNF285, ADH5, GPR176, INTS14, ZMAT5, YPEL5, PAICS, ATP6V0E1, JUNB, CTU1, ING3, VMA22, TLK2, ICE2, HSFY1, METAP1, SNAP23,
PHGR1, FTH1, DIS3, PNISR, PPP2CA, PSMG1, C12orf75, NAA25, INTS5, DNAAF10, MLST8, COG3, HIBCH, TIPARP, MED26, NOP9, MRPS33, DOCK5, RRAGA, PPP4R3A, UCHL5, SVBP, MED29, ZFP36L1, UQCRC2,
CD48, PYURF, VMA21, ITGB1, PPP2R3C, ZNF559, CASP3, MIX23, PIK3C3, KRTAP12-4, INTS12, DDX51, LCE3D, CNOT1, PLA2G10, EXTL2, TFAM, FNDC7, PSMG2, RPP25L, CYLD, UBE2H, LMO7DN, FOSL1, SINHCAF,
NCK1, VNN2, SLC19A2, ZNF431, ISCA1, PPP1CA, MRPL10, PKN2, USP7, YWHAE, SKP2, LGALS9, CMIP, CD86, COX19, YIPF5, MLX, CAND1, USE1, DEFB103A, PPP2R2A, CARS2, PERP, MCPH1, ATP5PO,
FCGR1A, ISCA2, CAMSAP2, PA2G4, REV3L, PAPOLA, GCSH, TUBG2, RGS13, RPAIN, AMD1, PTK2, STAMBP, CCDC174, PTPN1, CIT, AGRP, FAM133B, INTS15, ACSL3, POLR1D, MRPL45, HEPN1, SUPT4H1, GTF2H5,
TM2D2, SHLD1, GSK3B, SART1, NDUFS8, SCGB1C1, SKA3, ACTR3, AMY1B, COQ2, PTAR1, MTERF3, PSMD8, LIAS, CKS2, RPL39L, INTS10, NSMCE2, MAP2K4, COX6C, SLC2A1, TYMS, CEP290, BDP1, RRP36,
CMC1, SAFB, ZNF705D, LLPH, WBP1, TMEM167A, PPP3CB, DEFB121, BCAP31, PIGW, STAG2, INO80B, DAP, ZNF212, KCNJ9, DPAGT1, FUBP1, WDR7, CAAP1, TBC1D20, RRAGC, DNAJB6, ACLY, TRAPPC2L, RCOR2,
SMS, SCAP, GYPE, FAR2, XRN1, KRTAP5-3, IDH3A, SURF6, STX4, MRPS18A, TFDP1, EIF4E2, ATP5PF, ACTR1A, CHCHD3, STAM, ANKRD36, PTMS, EEF1G, DCUN1D4, NRDC, FRG2C, FAM133A, UGP2, TP63,
MAP1LC3B, SUGT1, KRTAP5-5, RAB18, MTIF2, POLR2M, URM1, ZNF236, RPN2, MT1H, YAP1, BORA, CENPT, LGALS9C, NOA1, ARHGEF7, NBAS, EGFR, FITM2, PPIE, ZBED11, NOC4L, RBM18, KPNA4, PRPF39,
PAF1, LAMTOR2, ZMAT2, OGDH, BOLA3, WAPL, MTPAP, ZNF486, TRPM7, HNRNPM, HSP90B1, MARK2, RPN1, BAK1, ATP5PD, EIF3H, DCTN4, KRT3, CHMP1B, BTAF1, MRPS22, H3C1, TRAPPC13, CCDC51, GABPB1,
H2AC12, EAF1, BNIP3, PDAP1, HAPLN2, GFER, RAB14, RSPH9, ZNF511, NDUFA1, PITRM1, RAPGEF1, SC5D, USP8, LIN28A, H2AC4, STXBP3, ACTB, MMS19, NDUFS5, TMEM242, RFC1, ATP5F1C, SMG7
